Mef2d (myocyte enhancer factor 2D)
Mus musculus, TFLink, small- and large-scale evidence

Targets (2062):
1700013G24Rik 1700064H15Rik 1810024B03Rik 2310022A10Rik 3110001I22Rik 3110070M22Rik 4930447C04Rik 6430548M08Rik A930003A15Rik A930004D18Rik A930009A15Rik A930033H14Rik AA474408 Aasdhppt Abca1 Abca4 Abca5 Abca8b Abcb7 Abcc10 Abcd2 Abcf3 Abhd11 Abhd4 Abi2
Abl2 Abr Abra Acad11 Acad9 Acbd4 Acbd6 Ache Acox3 Acp2 Acp6 Acsf3 Acsl1 Acsl6 Actb Actc1 Actl6a Actn3 Actn4 Actr3b Acvr1 Adam11 Adam9 Adamts4 Adamtsl4
Adamtsl5 Adgrl2 Adgrv1 Adprs Adrm1 Aebp2 Afg3l2 Agbl5 Agl Ago1 Agpat1 Agpat3 Agt Agtpbp1 AI987944 Aig1 Ak1 Akap7 Akip1 Akirin1 Aknad1 Akr1b1 Akt2 Aktip Alad
Alas1 Alg3 Alkbh3 Alkbh7 Aloxe3 Alpk2 Alpl Ambra1 Amotl2 Ampd1 Ampd2 Anapc13 Anapc5 Anapc7 Ang Angel2 Ank3 Ankhd1 Ankle2 Ankrd1 Ankrd13c Ankrd17 Ankrd23 Ankrd34a Ankrd37
Ankrd40 Anks1b Anp32a Antxr1 Aox4 Ap1ar Ap1g1 Ap1s2 Ap2a1 Ap3s2 Ap4b1 Apbb1 Apbb2 Apbb3 Apobec2 Apool Appl2 Arb2a Arf2 Arfgap1 Arfgef3 Arhgap10 Arhgap18 Arhgap24 Arhgap26
Arhgef10l Arhgef12 Arhgef2 Arid1a Arid1b Arid3b Arid5a Ark2n Arl2 Arl2bp Arl4c Arl5a Arl6ip4 Arl6ip5 Arl8b Arpc4 Arr3 Art3 Art5 Asah1 Asap1 Asb14 Asb16 Asb18 Asb2
Asb5 Ascc2 Asf1b Asph Astn1 Atad2b Atad5 Atf1 Atf2 Atf3 Atf7ip Atg101 Atg13 Atg16l1 Atg16l2 Atl2 Atm Atosa Atosb Atp11b Atp1a1 Atp1b2 Atp2c1 Atp5f1a Atp5f1d
Atp6v0c Atp6v1d Atp6v1h Atp9b Atpaf2 Atraid Atrip Atrn Atrx Atxn3 Atxn7l2 Aup1 Aurka Azin1 B4galnt1 B4galt7 B4gat1 Baalc Bag3 Bag5 Bambi Banf1 Banp Bap1 Bbc3
Bcas3 Bcl7a Bdh1 Bdp1 Begain Bend3 Bet1 Bex1 Bfar Blcap Blmh Bltp1 Bmpr1a Bms1 Bnip2 Bola2 Bpgm Brd2 Brwd3 Bscl2 Btbd8 Btd Bub1b Bud13 C030005K15Rik
C2cd5 Caap1 Cabp4 Cacna1s Cacnb1 Cacnb2 Cacng1 Cad Cadm3 Cadps2 Cage1 Calhm5 Calm1 Calm2 Calm3 Camk2a Camk2b Camk2d Camta1 Capn3 Caprin1 Casp1 Casq2 Cav3 Cavin4
Cbarp Cbfa2t3 Cbfb Cbx1 Cc2d2a Ccar1 Ccar2 Ccdc107 Ccdc134 Ccdc141 Ccdc162 Ccdc171 Ccdc184 Ccdc192 Ccdc28a Ccdc51 Ccdc57 Ccdc62 Ccdc63 Ccdc80 Ccdc88a Ccn1 Ccn4 Ccnc Ccng2
Ccnl1 Ccser2 Ccz1 Cd151 Cd276 Cd81 Cdc123 Cdc16 Cdc25a Cdc25c Cdc73 Cdca5 Cdh13 Cdk13 Cdk14 Cdk2ap1 Cdk7 Cdkl3 Cdpf1 Celf3 Celf4 Cemip Cenpp Cenpu Cep104
Cep120 Cep164 Cep170 Cep63 Cep72 Cep76 Cep85 Cept1 Cercam Cerkl Cers1 Cfap20 Cfap251 Cfap298 Cfap53 Cfap97d1 Cfl1 Champ1 Chchd1 Chchd3 Chchd5 Chchd7 Chd2 Chd7 Chd8
Chek1 Chkb Chmp2a Chn2 Chordc1 Chp1 Chrna1 Chrng Chst3 Cic Cilk1 Cipc Cirbp Cited2 Ckb Ckm Ckmt2 Clcn3 Clcn7 Cldn12 Clic4 Clic5 Clip1 Clptm1 Clptm1l
Cltc Clu Cmklr1 Cnbp Cnep1r1 Cnih4 Cnnm4 Cnot10 Cnot6l Cnpy3 Coa8 Cog4 Coil Col12a1 Col1a1 Commd2 Comtd1 Cops2 Cops6 Cops7a Cops7b Cops8 Coq10b Coq4 Coq8b
Coro2b Coro7 Cox14 Cox15 Cox20 Cox5b Cox5b-ps Cox6a2 Cox7a1 Cox7a2 Coxfa4 Cpe Cpne5 Cpne6 Cpsf1 Cpsf6 Cpt1c Cr2 Crb1 Creb5 Crem Crmp1 Crocc Crx Crxos
Cse1l Csgalnact2 Csnk2a2 Csrnp2 Csrnp3 Csrp3 Cstad Cstf2t Ct55 Ctbp2 Ctnna3 Ctnnb1 Ctsa Cuedc1 Cul3 Cul4a Cul5 Cwc25 Cwc27 Cxxc4 Cyb5r1 Cyc1 Cyren Cyth2 Cytip
Dact3 Dad1 Dag1 Dbil5 Dbn1 Dbndd2 Dbt Dcaf10 Dcaf8 Dcakd Dcdc2c Dclk1 Dclre1b Dclre1c Dcp1a Dctn5 Dcun1d3 Ddias Ddn Ddost Ddx18 Ddx31 Ddx3x Ddx46 Ddx51
Ddx56 Dedd Dennd1b Dennd2c Dennd4b Dennd5a Dennd6b Denr Des Dffb Dgat1 Dgkz Dguok Dhdds Dhfr Dhodh Dhrs7c Dhx16 Dhx32 Dhx33 Dhx38 Dhx8 Diaph1 Disp3 Dll1
Dmap1 Dmd Dmpk Dmxl1 Dnaaf19 Dnai1 Dnaja2 Dnajb1 Dnajb5 Dnajb6 Dnajc11 Dnajc16 Dnajc24 Dnali1 Dnlz Dnm2 Dnttip2 Doc2g Dock7 Dok6 Dot1l Dpep2 Dph6 Dpp8 Dpp9
Dpy19l4 Dram2 Drc2 Drc8 Drg2 Drosha Dst Dtna Dtwd1 Dus1l Dusp1 Dusp16 Dusp28 Dusp3 Dusp6 Dusp8 Dux Dym Dync1i2 Dync1li2 Dyrk1b Dzip1l E2f7 E2f8 Ebf1
Ecd Ece2 Ecpas Eef1a1 Eef1akmt4 Eef1b2 Eef1d Eef2 Eef2k Efcab7 Eftud2 Eif1ad Eif1ad10 Eif2b4 Eif2s1 Eif3e Eif3f Eif4a2 Eif4e Eif4e2 Eif4enif1 Eif4g3 Elavl2 Elf2 Elmo2
Elovl4 Eml3 Emp1 Emp3 Enc1 Entrep2 Ep400 Epb41l2 Epc1 Epha10 Epha7 Ephb1 Epo Eps15 Eral1 Erc1 Ercc1 Erln Errfi1 Esam Esf1 Espl1 Esrrg Etnk1 Ets2
Etv5 Exd2 Exoc2 Exosc4 Extl1 Ezr Fabp3 Fam110b Fam149b Fam162a Fam169a Fam187a Fam222a Fam227b Fam3c Fam53b Fam8a1 Fan1 Farsa Fbf1 Fbxo27 Fbxo30 Fbxo31 Fbxo34 Fbxo38
Fbxw4 Fbxw8 Fchsd2 Fdx2 Fem1b Fezf1 Fgf5 Fhip1b Fhip2a Fhl1 Fibp Filip1 Fiz1 Fkbp3 Fkbp4 Flad1 Flcn Fmc1 Fmn1 Fn3k Fnbp1l Fnbp4 Fndc7 Fos Fpgs
Fra10ac1 Frat1 Frg1 Frmd4a Frmd5 Fscn1 Fscn2 Fundc2b Fut10 Gabrb2 Galk2 Galnt7 Gapdh Gas7 Gatad2b Gcc2 Gck Gdap2 Gdf1 Gemin4 Gfm2 Gfus Gga3 Ggn Ggnbp2
Ghr Gid4 Gin1 Gins2 Gins4 Gipc1 Git2 Gja4 Gjd2 Gjd4 Gje1 Gkap1 Glb1l2 Glul Gm10549 Gm10715 Gm10717 Gm10718 Gm10719 Gm10720 Gm10722 Gm10762 Gm11146 Gm11168 Gm11175
Gm14137 Gm16253 Gm20390 Gm20422 Gm20715 Gm21738 Gm21969 Gm21974 Gm26938 Gm29394 Gm3646 Gm4792 Gm5111 Gm5444 Gm5447 Gm5617 Gm6569 Gm9918 Gmfb Gnas Gnat2 Gnb1 Gnb2 Gnb3 Gngt2
Golga3 Golgb1 Got1 Got2 Gpatch2l Gpatch8 Gpcpd1 Gpr152 Gpr35 Gpsm1 Gramd1b Grb2 Grep1 Grk1 Grk4 Grn Gstcd Gtf2a1 Gtf2h4 Gtf2i Gtf3c3 Gtf3c4 Gtf3c5 Gtpbp2 Guca1a
Gucd1 Gucy2e Gucy2f Guf1 Gusb H1f1 H2ac11 H2ac13 H2ac22 H2ac23 H2ac4 H2ac6 H2ac7 H2ac8 H2bc18 H2bc4 H3-3a H3c1 H3c2 H4c1 Hacl1 Has2 Haspin Hcfc1r1 Hcfc2
Hcn3 Hdac11 Hdac5 Hdac9 Hddc3 Hdgfl3 Hdlbp Heatr5a Helq Hemk1 Hemk2 Herc3 Hes1 Hes6 Hint2 Hist1h2ap Hivep1 Hivep2 Hjurp Hjv Hltf Hmcn1 Hmga1 Hmgb1 Hmgn1
Hnrnpa3 Hnrnpab Hnrnpk Hnrnpl Hnrnpu Homer1 Hoxc10 Hoxc12 Hoxc5 Hrc Hrob Hs2st1 Hsdl2 Hsf2bp Hsp90aa1 Hsp90ab1 Hsp90b1 Hspa4 Hspa5 Hspa8 Hspb1 Hspb2 Hspb3 Hspb6 Hspb8
Hspbp1 Htra2 Hus1 Hycc2 Ice1 Idh1 Ier5 Iffo1 Ifitm10 Ift38 Ift46 Ift56 Igf2bp3 Ighmbp2 Igsf11 Il3ra Il6 Ilf2 Immt Imp4 Impg1 Impg2 Ing2 Inha Inpp4b
Inppl1 Insr Ints10 Ints12 Ints14 Ip6k1 Ipo13 Ipo4 Ipo8 Iqcb1 Iqcg Irf2bpl Irs2 Iscu Ist1 Isy1 Itga3 Itgb3bp Itgb5 Itgb6 Jkamp Jmjd1c Jmjd6 Jph2 Jsrp1
Jun Junb Kansl1l Kansl2 Kansl3 Kat6a Kat8 Katna1 Katnbl1 Katnip Kbtbd12 Kbtbd13 Kbtbd3 Kbtbd4 Kcna4 Kcnb1 Kcne2 Kcnj4 Kcnj9 Kcnn2 Kcnv2 Kctd10 Kctd16 Kctd5 Kctd6
Kdm1a Kdm1b Kdm3a Kdm4c Kdm5b Kdm6a Kif9 Kifap3 Kifc1 Kirrel1 Kiz Klf11 Klf2 Klf7 Klhdc4 Klhdc8b Klhl18 Klhl20 Klhl21 Klhl30 Klhl38 Klhl40 Klhl41 Kmt2a Kmt2e
Knl1 Kntc1 Kpna3 Kpnb1 Kras Krr1 Krt73 Krtap1-5 Ksr1 Ky L3hypdh Lamp1 Lamtor3 Large1 Lbhd1 Lca5 Ldah Ldb3 Ldha Letmd1 Lgals1 Lgals4 Lgi1 Lifr Lima1
Limch1 Lims1 Lin28a Lin37 Lman1 Lmcd1 Lmna Lmo7 Lmod2 Lmod3 Lonp1 Lpcat3 Lpgat1 Lratd1 Lrit1 Lrp2bp Lrrc14b Lrrc2 Lrrc24 Lrrc38 Lrrc39 Lrrc3c Lrrc75a Lrrc8b Lrrc8c
Lrrfip1 Lrrk1 Lrrk2 Lrtm1 Lsg1 Lsm14a Lsm6 Lta4h Lyrm4 Lzic Macf1 Maco1 Macrod1 Mad2l1 Mad2l1bp Madd Mafk Magi1 Man2b2 Man2c1 Manba Map1b Map2 Map3k1 Map3k12
Map3k5 Map3k7cl Map4k4 Marchf1 Maskbp3 Mast2 Mast4 Matk Mb Mbd6 Mcee Mcf2l Mcm3ap Mcoln1 Mcrs1 Mdc1 Mdm2 Mdm4 Mdp1 Mecr Med16 Med17 Med4 Med6 Mef2a
Mef2c Megf8 Meig1 Meis1 Memo1 Mesd Mettl23 Mettl26 Mettl9 Mff Mfsd2a Mgat4b Mical1 Mid1 Mideas Mier1 Mier2 Miga2 Mindy1 Minpp1 Mipep Mitd1 Mitf Mix23 Mkks
Mkrn2 Mlec Mlf2 Mllt3 Mlxip Mmadhc Mmd Mmd2 Mmgt2 Mmp17 Mmp25 Mob1b Mob4 Mon2 Mosmo Mpc1 Mphosph10 Mpi Mplkip Mpp2 Mpp7 Mpzl1 Mrgprf Mrpl1 Mrpl12
Mrpl16 Mrpl17 Mrpl20 Mrpl21 Mrpl3 Mrpl30 Mrpl39 Mrpl42 Mrpl44 Mrpl50 Mrpl58 Mrpl9 Mrps16 Mrps18c Mrps24 Mrps31 Mrps7 Msh3 Mtcl1 Mterf4 Mtf2 Mtg1 Mthfsd Mtmr6 Mtmr9
Mtnd1 Mtnd2 Mtnd5 Mtnd6 Mtres1 Mtus1 Mus81 Mvb12a Mxd1 Myadml2 Mybbp1a Mybph Mybphl Mycbp2 Myh1 Myh3 Myh4 Myh7b Myl6b Mylpf Mymk Mynn Myo10 Myo18a Myo18b
Myo1c Myog Myom1 Myom2 Myoz2 Mysm1 Mzf1 Mzt2 N4bp2l2 Naa35 Naa60 Naaa Nabp2 Napb Napepld Nars2 Nat10 Nat9 Nav1 Nav3 Nbea Ncald Ncam1 Ncapg2 Ncbp3
Ndor1 Ndrg3 Ndufa12 Ndufab1 Ndufaf1 Ndufaf3 Ndufaf5 Ndufb3 Ndufc1 Ndufc2 Ndufs1 Ndufs2 Ndufs3 Ndufs7 Neb Necap2 Neurl2 Nexn Nfasc Nfe2l1 Nfil3 Nfkbiz Nfyb Nhlh1 Nhlrc3
Nhp2 Nif3l1 Nkap Nkapd1 Nktr Nmbr Nme1 Nmnat1 Nmt1 Nnt Noc4l Nol12 Nol4 Nol8 Nol9 Nop14 Nop56 Nosip Nphp1 Npr1 Nptx2 Nr1h3 Nr4a1 Nr4a2 Nr4a3
Nrap Nrep Nrl Nsa2 Nsf Nsfl1c Nsl1 Nsun2 Nsun6 Nt5c2 Nudcd3 Nudt19 Nudt5 Nuf2 Nufip2 Nup153 Nup205 Nup54 Nutf2 Nvl Nxn Oas2 Oaz1 Obsl1 Ocel1
Odf2l Oga Ogdh Ogg1 Ogt Oit3 Opa1 Oprl1 Or1e29 Or8s8 Osbp2 Oser1 Osgepl1 Osgin2 Otub2 Otud4 Otud7b Oxr1 P4ha2 Pabir1 Pacrgl Pacsin3 Pafah2 Pak1ip1 Pak4
Palb2 Palld Palmd Papolg Parp2 Pask Paxip1 Paxx Pbxip1 Pcare Pcbp1 Pcbp2 Pcbp3 Pcbp4 Pced1a Pcid2 Pcif1 Pcmtd2 Pcyt1a Pdc Pdcd7 Pde10a Pde4b Pde4c Pde4d
Pde4dip Pde6a Pdk3 Pdss2 Pdzph1 Pemt Pepd Per1 Perm1 Pex13 Pex3 Pfas Pfdn5 Pgam2 Pgap2 Pgap3 Pgbd5 Pgls Phactr1 Phf14 Phf5a Phip Phldb1 Phlpp1 Pi4ka
Pias4 Picalm Piezo1 Pigm Pih1d2 Pik3ip1 Pink1 Pip4p1 Pip4p2 Pitpna Pja1 Pja2 Pkd2l2 Pkia Pla2g4e Pla2g5 Pla2g6 Plaat1 Plag1 Plcd1 Plch2 Plcxd2 Plec Plekhb1 Plekhg2
Plekhm2 Plekhm3 Plk4 Plpp7 Pmvk Pnpla2 Pnrc1 Podxl Pofut1 Pold3 Poldip3 Polg Polg2 Polq Polr1b Polr1h Polr1has Polr2a Polr3b Polr3c Polr3e Polr3gl Pomgnt1 Pomt1 Popdc2
Ppa2 Ppan Ppef2 Ppfia3 Ppfia4 Pphln1 Ppil3 Ppp1cc Ppp1r11 Ppp1r12b Ppp1r3a Ppp1r7 Ppp1r8 Ppp2r3a Ppp3cb Ppp3r1 Ppp6c Ppp6r3 Prcc Prcp Prelid3a Prickle1 Prkab2 Prkacb Prkag2
Prkag3 Prkar2a Prkcq Prkg1 Prkg2 Prmt5 Prmt7 Proser1 Proser3 Prtn3 Psma1 Psmb1 Psmb3 Psmd3 Psmd4 Psmf1 Psmg2 Psmg3 Psph Pstpip1 Ptp4a3 Ptpa Ptpn2 Ptpn5 Ptpra
Ptpru Pttg1ip Puf60 Pum2 Pus10 Pvr Pxk Pxn Pygm Qki Qtrt1 R3hdm1 Rab11a Rab11b Rab13 Rab18 Rab21 Rab23 Rab2b Rab31 Rab33b Rab7b Rabac1 Rabgap1 Rac1
Rad51c Rad54l2 Raf1 Raly Rangap1 Rap1a Rapgef1 Rapgef2 Rapgef6 Rasal2 Rasgef1b Rasgrp2 Rasgrp3 Rbbp5 Rbbp6 Rbfa Rbfox1 Rbfox3 Rbm25 Rbm26 Rbm34 Rbm45 Rbm7 Rbp3 Rcan2
Rcc2 Rccd1 Rcvrn Rd3l Rdh12 Rdh14 Recql5 Rem2 Rex1bd Rexo4 Rfk Rfx2 Rgl2 Rgs12 Rgs20 Rgs3 Rgs7bp Rhbdf2 Rheb Rhoa Rhob Rhobtb1 Rhof Rhot1 Riiad1
Rilpl2 Rint1 Riok1 Rmi1 Rnase4 Rnf115 Rnf123 Rnf126 Rnf14 Rnf157 Rnf167 Rnf214 Rnf220 Rnf24 Rnf44 Rnf5 Rnmt Robo3 Rock2 Rom1 Rp1l1 Rpa1 Rpf1 Rpgrip1 Rpgrip1l
Rpl10a Rpl11 Rpl18 Rpl18a Rpl22l1 Rpl23 Rpl24 Rpl27 Rpl29 Rpl31 Rpl32 Rpl35a Rpl36 Rpl36a Rpl38 Rpl41 Rprd2 Rps10 Rps14 Rps18 Rps19bp1 Rps21 Rps26 Rps27 Rps29
Rps3a1 Rps5 Rps6ka2 Rps7 Rps8 Rrad Rreb1 Rrp15 Rrp36 Rsad1 Rsl24d1 Rsrc2 Rsrp1 Rtbdn Rtca Rtel1 Rtl8b Rtn4 Rusc1 Rusc2 Sac3d1 Sacm1l Safb Sag Samd11
Samd4 Sap30bp Sart3 Sbno1 Sccpdh Scmh1 Scrn2 Sdad1 Sdc4 Sde2 Sdhaf2 Sdhaf3 Sec11a Sec13 Sec22b Sec24c Sec31a Secisbp2l Selenof Selenon Sema3d Sema3f Sema6c Septin2 Serf2
Sertad1 Setd5 Sf3a3 Sf3b3 Sgca Sgcd Sgcg Sgk1 Sgta Sh2d6 Sh3gl1 Sh3glb1 Shank2 Shb Shisa2 Shprh Sigmar1 Sik2 Sik3 Sike1 Sil1 Six6 Skp1 Slc10a3 Slc12a5
Slc12a6 Slc12a8 Slc16a1 Slc1a2 Slc20a1 Slc25a11 Slc25a26 Slc25a4 Slc26a6 Slc29a1 Slc2a4 Slc30a4 Slc33a1 Slc35a4 Slc35b1 Slc35f1 Slc35f5 Slc35g2 Slc35h1 Slc38a12 Slc38a3 Slc38a7 Slc39a13 Slc39a2 Slc39a3
Slc3a2 Slc48a1 Slc4a1ap Slc66a2 Slc6a6 Slc7a2 Slc7a6os Slc9a1 Slco1a6 Slco5a1 Slf1 Slf2 Slmap Slx1b Slx4ip Smad4 Smad7 Smarcb1 Smarcc2 Smarcd1 Smarcd2 Smarcd3 Smc2 Smg5 Smg6
Smg7 Smg8 Smim20 Smim22 Smim29 Smpd1 Smtn Smyd1 Smyd3 Snai2 Snap25 Snap29 Snap91 Snd1 Snip1 Snrnp200 Snrpb Snrpd3 Snrpe Snx1 Snx12 Snx16 Snx17 Snx18 Snx25
Snx29 Snx3 Sorbs2 Sos2 Sox9 Sp3 Spaca6 Spaca7b Spag7 Spag9 Spata1 Speg Spg7 Sphk2 Spink10 Spire1 Spmip8 Spred2 Spred3 Spsb2 Sptb Spty2d1 Sra1 Srd5a1 Srek1ip1
Srp19 Srpk2 Srpk3 Srr Srrm3 Srrt Srsf11 Srsf7 Ssbp1 St13 St6galnac5 St8sia4 Stam Stard9 Stat3 Stk11ip Stk32b Stk36 Stn1 Ston2 Strn3 Stx16 Stx18 Stx3 Stxbp2
Styxl2 Sucla2 Suds3 Sugct Sun1 Supt7l Sv2b Svil Sync Syncrip Syne1 Synm Synpo2 Synpo2l Syt1 Syt12 Taco1 Tada3 Taf1b Taf3 Taf4 Taf5 Tafa2 Tafa3 Tanc2
Tars2 Tasp1 Tatdn3 Taz Tbc1d10b Tbc1d15 Tbc1d19 Tbl1xr1 Tbl3 Tbp Tbpl1 Tbrg4 Tbx15 Tbx3 Tcaf2 Tcap Tcea1 Tcea3 Tceal8 Tcf3 Tcf4 Tcta Tecr Tef Tent2
Tent4a Tex14 Tex53 Tfcp2 Tfeb Tfip11 Tgm2 Tgs1 Thbs3 Thnsl1 Thoc6 Thumpd3 Tia1 Tigd5 Timm10 Timp3 Tlcd1 Tle4 Tln1 Tm2d2 Tm2d3 Tma16 Tma7 Tmbim6 Tmcc1
Tmco1 Tmed1 Tmem101 Tmem109 Tmem117 Tmem120b Tmem123 Tmem147 Tmem150c Tmem168 Tmem182 Tmem183a Tmem229b Tmem237 Tmem240 Tmem242 Tmem267 Tmem41b Tmem62 Tmem68 Tmem69 Tmem79 Tmem9 Tmf1 Tmod3
Tmsb4x Tmx3 Tnc Tnfrsf26 Tnfrsf9 Tnni1 Tnnt1 Tnnt2 Tnnt3 Tnpo3 Tnrc6c Tns1 Tns3 Tob1 Tob2 Tom1l1 Tomm22 Tomm40 Tomm70a Top2b Tor1aip1 Tor1aip2 Tor3a Tox4 Tpi1
Tpk1 Tpm1 Tpm2 Tpmt Tpp1 Traf3ip3 Traj58 Trak2 Trappc2b Trappc3 Trdmt1 Trib1 Trib2 Trim26 Trim3 Trim41 Trim54 Trim55 Trim63 Trim72 Trio Trmt10a Trmt61a Trmu Trp53
Trp53rka Trp53rkb Trpa1 Trpm4 Trpm7 Trpm8 Trps1 Trub2 Tsc1 Tsc22d1 Tsc22d3 Tsc22d4 Tsfm Tsga10 Tsku Tsn Tsnax Tspan12 Ttc14 Ttc39d Ttc4 Ttc7 Ttc9 Ttll11 Ttll13
Ttll4 Ttn Tuba1b Tulp4 Twf2 Txlna Txn1 Txnip Txnl4b Uap1l1 Uba2 Uba5 Ubald1 Ubap2l Ubc Ube2d3 Ube2g2 Ube2i Ube2j2 Ube2m Ube2n Ube2z Ube3b Ube3c Ube4b
Ubl4a Ubn2 Ubxn6 Uckl1 Ufm1 Ugp2 Unc119 Unc13a Unc45b Unkl Upf2 Upf3b Upk3a Urgcp Usp12 Usp2 Usp20 Usp28 Usp3 Usp30 Usp36 Usp4 Usp48 Uspl1 Utp3
Utp6 Vamp1 Vamp4 Vangl2 Vdac1 Vdac2 Vezf1 Virma Vkorc1 Vma21 Vma22 Vps16 Vps26a Vps36 Vps37b Vps37d Vps4a Vps51 Vps52 Vps9d1 Vrk3 Vta1 Vti1b Vtn Vwa3b
Vwf Wapl Wars1 Washc1 Wasl Wbp2 Wbp4 Wdfy1 Wdr17 Wdr25 Wdr31 Wdr36 Wdr6 Wfdc1 Wiz Wrap53 Wsb1 Wscd1 Wtap Wwox Xirp1 Xkr6 Xpnpep1 Xpnpep3 Xrn1
Xtbd1 Yipf2 Yipf7 Ypel3 Ythdf2 Ywhae Ywhah Ywhaz Zap70 Zbed3 Zbed6 Zbtb10 Zbtb11 Zbtb18 Zbtb20 Zbtb4 Zbtb45 Zbtb7b Zc3h11a Zc3h12a Zc3h6 Zc3hc1 Zdhhc24 Zeb1 Zfand5
Zfp106 Zfp11 Zfp110 Zfp112 Zfp13 Zfp148 Zfp189 Zfp207 Zfp24 Zfp263 Zfp276 Zfp280d Zfp335 Zfp346 Zfp365 Zfp385b Zfp398 Zfp41 Zfp444 Zfp455 Zfp46 Zfp473 Zfp513 Zfp516 Zfp521
Zfp524 Zfp532 Zfp560 Zfp579 Zfp580 Zfp593os Zfp597 Zfp609 Zfp617 Zfp619 Zfp623 Zfp638 Zfp646 Zfp668 Zfp708 Zfp715 Zfp748 Zfp768 Zfp786 Zfp809 Zfp827 Zfp866 Zfp882 Zfp947 Zfp952
Zfp958 Zfp963 Zfpl1 Zfx Zhx1 Zmpste24 Znrf1 Zpr1 Zranb1 Zranb2 Zswim6 Zzz3
